# PMC4708176 F2

Organism: Homo sapiens
Source: Enrichr library PFOCR Pathways 2023
Set type: genes read from a pathway figure of a published paper
Resource: https://pfocr.wikipathways.org/

Genes (9):
AR ELK1 FOXO1 MTOR RAF1 SHBG SRC TF TRF

Study: PMC4708176
